Organism: Danio rerio
Source: FishEnrichr library Phenotype GeneRIF Predicted zscore
Set type: genes predicted for the term from their co-expression with genes already linked to it

Genes (35):
abcc6a, agrn, cdon, col11a2, col18a1a, col1a1b, col1a2, col2a1a, col4a5, col4a6, ctnnb1, dpysl3, egf, entpd5a, fgfr2, fgfr3, fras1, gli1, ihhb, lgr4, lrp5, meis1b, mespbb, mgp, msi2b,
ngs, notch3, nr2f1a, ptch2, shhb, smyhc1, sox9a, sparc, tcf7l2, tgfb1a

Gene set: commissural neuron axon guidance
